# sieve area

Organism: Homo sapiens
Source: Harmonizome dataset COMPARTMENTS Text-mining Protein Localization Evidence Scores
Set type: cellular component
Association: protein-cellular component associations from automated text-mining of biomedical literature
Measurement: association by text-mining

A pit-like area in the cell wall of a sieve element; contains pores lined with callose and occupied by strands of protoplasmic material that interconnect the protoplasts of contiguous sieve elements. (Gene Ontology, GO_0097217)

Genes (20):
SLC6A16, SLC6A9, SLC6A13, SLC6A12, SLC6A14, SLC6A18, SLC6A20, SLC6A17, SLC6A15, SLC6A11, SLC6A5, SLC6A8, TERF1, SLC6A3, SLC6A19, SLC6A6, SLC6A2, SLC6A7, SLC6A1, SLC6A4
